megakaryocyte
Homo sapiens, Harmonizome dataset TISSUES Experimental Tissue Protein Expression Evidence Scores

A large cell that has a lobulated nucleus, is found especially in the bone marrow, and is the source of blood platelets. (BRENDA Tissue and Enzyme Source Ontology, BTO_0000843)

Set type: tissue
Association: protein-tissue associations by integrating evidence from experimental studies
Measurement: association by data aggregation

Genes (77):
GTF2H4 FLNA SPTBN4 NCF1 ENPP1 VCL SPTB DDI1 GPI SPTBN2 NHERF4 WDFY3 SMC3 SPTA1 VWF CLTC NBEAL1 DIAPH1 MMRN1 SPATA17 F5 ZNF559 TAF1B WNT8B UBE2O
DAAM2 TPP2 UTRN HSP90AA1 VCP CCT3 LRRC57 YARS1 DYNC1H1 NEXN IRF7 SLC12A1 PDIA4 EHD1 UNC13D COPA ALB MYO18A LTF HSP90B1 TMC1 CASS4 CFAP36 WDR44 ZSCAN12
WDR1 CCDC181 KIF16B HK1 DAAM1 FGB FGA DCTN1 STIP1 CNGB1 ARHGAP45 ACLY CREB1 NBEAL2 P4HB UGGT1 UGGT2 ANK1 PIEZO2 GPD2 PYGL PYGB UBR4 SYTL4 PSPC1
CREM VPS13A
